# mmu-miR-679-3p

Organism: Mus musculus
Source: DIANA-TarBase v9

Targets supported by HITS-CLIP (9):
Actr2, Chpf2, Frmd8, Myh9, Rack1, Slc38a2, Sub1, Trp53inp1, Tspyl3
